# muscle, large intestine

Organism: Homo sapiens
Source: Human Reference Atlas ASCT+B tables
Organ: large intestine
References: PMID:24997029; https://doi.org/10.1007/978-1-4939-0897-4_3

Gene markers (2):
- smoothelin
- ACTA1 (actin alpha 1, skeletal muscle)

Protein markers (2):
ACTA1 smoothelin

Located in: circular muscle layer; longitudinal muscle layer
